# pharmacogenetic variation

Organism: Homo sapiens
Source: Harmonizome dataset GAD Gene-Disease Associations
Set type: disease
Association: gene-disease associations curated from genetic association studies
Measurement: genetic association by data aggregation from genome-wide association and other genetic association studies

disease cluster belonging to disease group pharmacogenomic (Genetic Association Database)

Genes (13):
- ABCB1 (ATP binding cassette subfamily B member 1)
- ABCG2 (ATP binding cassette subfamily G member 2 (JR blood group))
- CYP2C19 (cytochrome P450 family 2 subfamily C member 19)
- CYP2C9 (cytochrome P450 family 2 subfamily C member 9)
- CYP3A4 (cytochrome P450 family 3 subfamily A member 4)
- CYP3A5 (cytochrome P450 family 3 subfamily A member 5)
- DPYD (dihydropyrimidine dehydrogenase)
- GSTP1 (glutathione S-transferase pi 1)
- NAT2 (N-acetyltransferase 2)
- TNF (tumor necrosis factor)
- TPMT (thiopurine S-methyltransferase)
- TYMS (thymidylate synthetase)
- UGT1A1 (UDP glucuronosyltransferase family 1 member A1)
